level of protein expression variant WBPhenotype:0001400
Caenorhabditis elegans, WormEnrichr library Phenotypes WormBase 2018

Set type: genes associated with a phenotype

Genes (42):
21ur-11223 21ur-13624 21ur-14235 21ur-14359 alg-1 alx-1 arf-1 atg-3 bcl-11 cdk-12 cogc-4 dnc-1 dpy-21 dpy-23 egl-9 eif-6 gld-1 gpb-2 hif-1 hmgs-1 hpr-9 let-526 lev-11 mec-7 ncbp-1
nekl-2 prp-18 rbm-25 rbm-39 sft-4 sop-2 sqrd-1 swt-4 taf-5 tba-4 tim-1 tpa-1 unc-104 xpo-1 Y19D2B.1 Y51H7C.9 Y53G8AR.9
